Organism: Homo sapiens
Source: Enrichr library Rummagene transcription factors
Set type: gene sets mined from supplementary tables of open-access papers
Resource: https://rummagene.com/

Genes (489):
AAMDC, ACBD6, ACE, ACP6, ADAM20, ADAMTSL4, ADORA1, AMPD1, ANGEL1, ANKRD11, ANO1, ANP32E, AP4B1, AP4E1, APPBP2, ARFGEF2, ARL4D, ARNT, ARPP19, ARRB1, ASTN1, ATL1, ATOSA, ATP1A1, ATP4A,
ATP6V1D, ATP6V1G3, ATP8B4, ATP9A, AVPR1B, BATF, BCAS1, BCAS2, BCAS3, BCL2L1, BCL2L10, BCL2L15, BCL9, BMP7, BRINP3, BRIP1, BRMS1L, BTBD7, BTG2, BTRC, C4BPA, CA4, CACNA1C, CACNA1E, CAMSAP2,
CAND1, CASQ2, CBLN4, CCDC83, CCM2L, CCN1, CCNK, CD101, CD160, CD55, CDC27, CDH13, CDH26, CDH4, CDKN3, CDYL2, CENPF, CEP128, CEP350, CFL2, CGN, CHCT1, CHD1L, CHD6, CHEK2,
CHRM1, CIPC, CLEC14A, CLTC, CMC2, COTL1, CPB2, CR2, CRISPLD2, CRNN, CROCC, CSDE1, CSRP1, CTCFL, CYP19A1, CYP24A1, DCAF4, DCAF4L1, DCAF4L2, DCAF5, DCC, DCLRE1B, DDAH1, DDHD1, DEFB118,
DEFB119, DEFB123, DENND2C, DGCR6, DGCR6L, DHX32, DHX40, DHX9, DIP2B, DMXL2, DOK5, DPY19L2, DPY19L2P1, DPY19L2P2, DTD1, DTWD1, DUSP15, EFCAB3, EIF2B2, EIF2S1, EIF4B, ELF5, EML5, EMSY, ENSA,
EP400, ERG28, ESD, ESR2, EYA2, FAM227B, FANCM, FANK1, FAR1, FBXO33, FCHSD2, FGF7, FLG2, FMO2, FMO5, FOXA1, FRMD6, FUT8, GAB2, GAB4, GABPB2, GAN, GAS2, GDAP2, GINS2,
GJA8, GMFB, GNAS, GNB5, GPALPP1, GPATCH2L, GPHN, GPR139, GTF2A1, H3-3A, H3-5, HAO1, HCK, HDC, HEATR6, HECTD2, HFM1, HIPK1, HJV, HM13, HMCN1, HMGCS2, HOXC13, HRNR, HSD17B2,
HTATIP2, HTR2A, HYDIN, IER5, IL19, INTS2, IVNS1ABP, JDP2, KCND3, KCNH5, KCNJ4, KCNK2, KCNT2, KIF16B, KIFAP3, KLHL36, KMT5B, KRT6A, KRT6B, KRT6C, KRT8, KTN1, LAMC1, LAMC2, LCOR,
LCP1, LDHC, LDHD, LEO1, LGR4, LIMA1, LIN7A, LRCH1, LRFN5, LRRC42, LRRC4C, LYPLAL1, LYSMD2, MAB21L3, MACROD2, MAF, MAP4K5, MAPK6, MARCHF10, MARK3, MBIP, MBTPS1, MC3R, MCL1, MDGA2,
MDM4, MED13, MED6, MEIOB, METTL15, METTL15P1, METTL9, MICAL2, MIPOL1, MLH3, MNAT1, MON2, MPHOSPH6, MR1, MRC2, MROH8, MRPL9, MSRB3, MTIF3, MVD, MYLK2, MYO5A, MYO5C, MYOM1, MYRFL,
NAV1, NAV2, NCOA3, NECAB2, NEK7, NEU3, NFASC, NFATC2, NGF, NHLH2, NKX2-1, NLE1, NMNAT2, NOTCH2, NPEPL1, NR5A2, NRAS, NRXN3, NTNG1, NUMA1, NUMB, NUP107, OLFML3, ONECUT1, OTUD7B,
P2RY2, P4HA3, PAK1, PAPPA2, PARD6B, PARN, PAX9, PCBP2, PCK1, PCNX1, PDE3A, PDE4DIP, PDHX, PDRG1, PDZK1, PDZK1P1, PECAM1, PEX11B, PFDN4, PHACTR3, PHGDH, PHOX2A, PHTF1, PKP1, PLCB1,
PLCG1, PLD4, PLEKHA6, PLEKHB1, PLEKHG3, PLXDC2, PMEPA1, PML, POGZ, POLD3, PPFIA1, PPM1A, PPM1D, PPM1E, PPP1R12B, PPP1R15B, PPP4R3A, PPP4R4, PPP6R3, PRELID3B, PREX1, PRKAB2, PRKCH, PRMT3, PRMT6,
PRPF3, PRR11, PRRX1, PSMA6, PSMB4, PTGFRN, PTPN22, PTPRB, PTPRC, PTPRM, PTPRR, PTPRT, RAB22A, RAB29, RAB3IP, RAB6A, RAB6C, RAB6D, RABGAP1L, RAD51B, RAD51C, RAE1, RBFOX1, RBM38, RC3H1,
REG4, RELT, REM1, RGS6, RGSL1, RIPOR3, RNF115, RPS3, RPS6KB1, RSBN1, RTEL1, RUBCNL, S100A10, S100A11, SCG3, SCP2D1, SDR42E1, SEC16B, SEC22B, SEL1L, SERPINA1, SERPINA3, SETDB1, SIKE1, SIPA1L1,
SKA2, SKAP1, SLC11A2, SLC22A15, SLC24A3, SLC25A21, SLC25A24, SLC25A44, SLC27A2, SLC38A6, SLC60A1, SLIRP, SNRPE, SORCS1, SOX6, SPATA17, SPCS2, SPO11, SPPL2A, SPTB, SPTLC2, SRGAP1, STON2, STX16, STX6,
SUCO, SULF2, SWT1, SYCP1, SYT16, SYT6, SYTL2, SYVN1, TAFA2, TBX2, TBX4, TC2N, TCHHL1, TDRD5, TDRKH, TEAD1, TEX14, TEX2, TFAP2C, TGFB2, TGFB3, THAP12, THEM4, TIPE3, TLK2,
TMCC2, TMEM183A, TMEM183BP, TMEM260, TMEM81, TMEM9, TMOD2, TMOD3, TNFAIP2, TNNI1, TOP1, TOR1AIP1, TOR1AIP2, TPT1, TPT1P8, TPX2, TRIM33, TRIM37, TRPM7, TSC22D1, TSG101, TSHB, TSHR, TSHZ2, TSPAN2,
TSPAN8, TTC17, TTC6, TTLL5, TTLL9, TUBD1, TUFT1, TXNDC16, UNC79, USH2A, USP14, USP32, USP50, USP6, USP8, UVRAG, VAC14, VANGL1, VAPB, VAV3, VMP1, WDR25, WDR72, WDR74, WWOX,
XKR7, XPR1, YBEY, YPEL2, ZBP1, ZC3H13, ZDHHC20, ZFP64, ZFYVE1, ZHX3, ZMYND8, ZNF217, ZNF281, ZNFX1

Gene set: PMC3500769-srep00875-s3.xls-PAX2-Time 1 PAX2
Study: PMC3500769
